# Multiple endocrine neoplasia type 2A

Organism: Homo sapiens
Source: Orphanet rare diseases and associated genes

A form of multiple endocrine neoplasia type 2 (MEN2) syndrome characterized by medullary thyroid carcinoma in association with pheochromocytoma (one or both adrenal glands can be affected) and/or primary hyperparathyroidism (caused by parathyroid adenoma). Onset is typically later than in MEN2B, before 35 years of age. Diarrhea is the most frequent systemic symptom. Patients can develop Hirschsprung disease and, less frequently, cutaneous lichen amyloidosis or excessive production of adrenocorticotropic hormone.

Associated genes (1):
- RET (ret proto-oncogene): disease-causing germline mutation(s), PMID:20833330 PMID:20301434

Identifier: ORPHA:247698
Parent terms: is a Multiple endocrine neoplasia type 2; is a Adrenal/paraganglial tumor
